mantle zone of PcPD
Mus musculus (genes given as human orthologs), Harmonizome dataset Allen Brain Atlas Adult Mouse Brain Tissue Gene Expression Profiles

Set type: tissue
Association: gene-tissue associations by differential expression of gene across tissues
Measurement: gene expression by in situ hybridization

High expression (976):
C1QL2, SHPRH, MAPK1, PHIP, GPR34, RANBP6, VPS13C, UBP1, MED17, CERS6, POLG, NXT2, RNF169, ZKSCAN1, EDEM2, RBM15, CDC23, LRRTM4, UNC5A, ARMCX2, EHD1, NOP58, TRIT1, SORBS1, ATXN7L2,
BABAM2, UMPS, KLHL22, TRPC6, UBE2D1, LRP1B, SAFB2, CYP7B1, KLF13, SRSF10, YPEL4, MED13, NPRL3, ZNF566, CRLF1, GNG10, RPS15A, RPS14, BMS1, SNTB2, PPP1CB, MED16, SNRPA1, CARMIL1, EZH1,
DCPS, DTWD2, CNNM1, SIN3B, MGA, CLVS2, SLC7A14, RNF114, PIP5K1A, CRY1, GTSF1, NCK1, IPPK, RBM12B, VCF1, EPHA7, RYR2, CYS1, ZPLD1, LRFN5, CREBBP, TASOR, RCC2, TSSK4, SLC4A7,
PCNX4, PPFIA2, DUSP4, IFT20, NAA40, KDM4C, STX6, ZFPM2, MEIOB, CYC1, MAP3K2, LINGO2, MPI, SLC16A7, GPD2, ZSWIM4, UBALD2, BCL7A, TRIM44, VPS4B, DMRTA1, FOXK1, RALGAPA2, TARDBP, ADAMTS17,
BDNF, SACK1C, SLC25A42, NUP214, PDE4DIP, UBXN1, CHCHD3, TNRC6C, MARK2, SEC23IP, CBFB, C2CD5, FAM220A, DHRS7B, KIAA0232, PCGF6, MED25, ACAP2, DCTN2, GLG1, TTLL6, NUP133, IP6K2, PCDHA5, TNPO2,
FBXO21, HDAC1, CNOT8, NT5C1A, STX5, SHISA9, TSC2, SFMBT1, TMEM108, NSUN7, PPP1R13B, RSL1D1, CHMP3, THG1L, DRG1, NCOA3, TTC27, MSL2, PTPRA, PLCB2, STXBP6, MIB2, INTS6, EMG1, ADCY2,
ST6GALNAC3, STX2, COX20, STAG2, USP34, TDO2, RFX3, MFAP3, PPP1R26, CTSA, MARK3, HNRNPH1, RASL10A, SH3GL1, ZBTB43, DSP, MAZ, NUDT13, AGO2, GCDH, HOXC8, RETREG2, EML5, SS18, DIMT1,
GLI3, EDC4, TCP11L2, TAFA2, H2AZ2, ZNF644, RASAL2, MPHOSPH10, CSDE1, DDX21, MRPS15, EME1, ITGA7, GMPPA, TOLLIP, LCT, IL1RAP, SF3A3, PROX1, HDGFL2, MTMR12, DDX41, PRDM5, RCCD1, TBP,
KCNK6, MTG2, HTR4, FAM117B, TNIK, TNFRSF25, SLC25A27, NRN1, GFOD1, TDP1, DGKI, SRRT, MYO1H, ARHGAP20, XRN1, FYN, GREM1, MMD2, ITM2B, KMT5B, SPNS2, ZBTB17, SNRPD1, AKT3, FGF17,
KCTD4, OLFM4, PXYLP1, ELK1, GPR151, SUSD4, KCNJ11, COPZ1, NTF3, KCNJ3, SYT17, ARPC2, ORC6, TOB2, ZNF592, TTC13, RNF19A, CLOCK, RBM26, CIRSR, RAP2B, FBXO25, RAB40B, ARSJ, RNF34,
TRIM32, CSF2RA, RO60, CBFA2T3, CADM2, LYST, DCAF13, YTHDF1, VPS13B, B4GALT4, CRYGS, WDFY1, C19orf18, PRDM2, SMOC2, ABHD17C, TAF1A, TTC28, ZFTA, TIAL1, TIA1, CCNL1, ZNF280D, NMT1, CDC42BPA,
THNSL2, PCGF5, MAS1, FHIP1A, C1R, ADGRD1, PLK5, MTMR1, GARRE1, KMT5A, CDH9, KRTDAP, TRIM11, ST18, DOT1L, SFI1, ORAI2, ACVR1, RPL13, HNRNPM, OR4M1, PHRF1, GTPBP10, JRKL, GLRX2,
CRTC1, RPS18, ATP6V1F, SAP30BP, SMARCAD1, NXPH2, SPATA2, XPR1, RPL10, SLC25A51, TRMU, ZNF106, OGA, GATAD2B, NDUFAF3, TYK2, MFSD8, BTAF1, HNRNPAB, TNF, LHFPL2, TOGARAM1, PKIB, ACBD7, CCDC85A,
CLP1, ELMO2, NARF, CPOX, PRDM15, FAU, CBX6, MSL1, PLAUR, TRAPPC14, CNKSR2, MINDY3, MRPS9, CUL9, DCAKD, RPS10, DAPK1, CCT2, CIITA, CPD, KSR1, ZNF512B, DOCK10, TMEM80, TTC36,
ABHD13, TIMM23, SP3, REV1, AMTN, VIRMA, TUBGCP5, PIP4K2C, RAD52, MED13L, TRMT13, LDAH, DTX3, MYNN, GLIS3, HECTD4, ZNF18, KBTBD7, VPS45, POPDC2, MCM6, SNRNP40, OR52B2, NPR2, SMARCA5,
UBALD1, SPTBN1, DUSP19, DHX32, MED12L, MFN2, PIP5K1B, FOXRED2, PRKCQ, MAPK3, VGLL2, MARCHF11, PUS7L, ANKRD44, ISLR2, SLC39A6, TMEM8B, RYR1, TGIF2, YWHAG, WAC, WDR77, PLEKHA2, SKIC8, PPP6R1,
EPOR, DIXDC1, CNRIP1, PRP4K, KCTD6, TUB, SMAD3, FAM161B, RHOT2, AUTS2, RTP2, FNIP2, NOC4L, RNASE11, TSGA10, SIAH1, SUZ12, GID4, SEC24D, TBC1D20, H2AC4, OR4C3, WNT7B, GPBP1, RPRD1A,
RNASE12, ATP4B, MSX2, BLZF1, FAM163B, MTA1, SEMA5A, STX12, MMP10, UNC79, SLC12A6, SEC31B, NR2C2AP, MS4A2, WDR64, ZNF597, CWC27, SIPA1L3, KCNU1, TANC2, KCTD13, KLHL41, CUL3, FXR2, FAM135B,
DPM1, RPL18A, KDM6B, NTNG2, KMT2E, LY6D, SMARCD1, IQGAP2, HEY1, HEBP1, CCDC71L, RMC1, DERL1, BAG4, PPP1R11, HMBOX1, FYCO1, PLEKHM3, NUMBL, CDON, FREY1, TRAPPC11, MAU2, CPLANE2, CLEC16A,
RPSA, ZFP90, ABCB10, CFP, PEA15, RPS26, GMPR2, ZNF646, PPP4R2, PCMTD2, RTCB, NEK6, GPN1, MOB3A, SYS1, RPL23, TMEM68, RNF126, METTL8, PPP1R1A, SCN3B, CCDC47, OR10P1, ASB10, USF2,
YIPF3, DKC1, TXN2, MIB1, DUSP12, MYO3B, SREK1, POLR3B, LRP6, FRY, NUFIP2, RTF2, ARFGAP1, AHDC1, TSSK1B, NOB1, TAB2, PCDHB8, GRIN2A, PPRC1, RSBN1L, POLR2J, UBQLN4, WDR91, SYF2,
KCTD5, TFIP11, WDR75, IFT70B, RAPGEF5, DHX33, ZEB1, CDK7, COQ8A, WFIKKN1, EHMT1, ARHGAP39, BCLAF1, POMGNT1, PGAM5, CTTN, MATCAP1, OR2T1, LOC100506944, OR51E1, PDZD11, OR6K2, ACOX1, POLR3E, AMER3,
NADK, THOC2, CDKL3, TTC5, VPS16, TMEM243, VEGFD, RAB11FIP2, KATNA1, CCBE1, SCN3A, SLC38A5, C1orf198, OR6N1, NEK8, MAPK7, RB1CC1, NRG2, SETD3, SERINC4, GLO1, SYT14, RAB5C, ANKRD45, R3HDM4,
DPF3, SLC6A15, GDPD4, EHD3, PNKP, UQCC4, LRCH2, PPP1R3B, NFIX, ZC3HAV1, CFL2, ANXA6, CASP16P, FAM216A, USP13, NSD3, MROH6, CLCN3, HAUS5, GNL1, AGO1, LGI1, SLC25A34, KLHL28, NFIA,
ANXA11, NOTCH1, PLA2G4F, ASAP2, SLITRK3, MEX3D, RTP1, BRD10, CCAR1, WASF1, MTCH1, CBR4, THBS3, NUCKS1, PIK3R2, RPE65, BBX, WIPI1, PDS5A, NCAPD3, SLC66A2, CHID1, NUBPL, SHROOM4, PTCHD4,
CYB5D2, SPATA3, SMAD4, MLYCD, KCTD21, CDH8, HDAC10, RNF141, SSRP1, RACK1, DHDDS, ATP6V0E2, ELP2, MAT2A, KBTBD2, TTYH3, MVP, RIC1, HMG20A, NDUFS4, MPV17, RFC1, SEC16B, NHSL1, IL1R1,
TMEM59L, SNX15, NASP, SH3YL1, NR2C2, DUS3L, EQTN, SLC26A4, MED19, TRIM55, B3GNT2, CNEP1R1, PPP6R2, UBN1, ZNF189, VPS33A, ZBTB25, PSMA1, PARP2, NLRC5, MLLT6, RLF, RNF14, KMT2C, N4BP1,
CLK4, ENOPH1, PLEKHG5, EPHA1, PLCG1, SIPA1L2, ZNF707, TNR, PLPPR5, DDX18, SYN3, MMP28, ITGAM, MCL1, API5, NAA25, PFAS, JPH1, ARID4A, METTL2A, ZC3H11A, WDR13, ZBTB39, TVP23A, MTR,
C8A, MLF2, FLCN, ZDHHC24, PIGS, ZNF608, RWDD4, FAM110B, MIER3, GALNT17, LONRF3, INTS10, SCML4, CDHR5, PCDHA13, RBBP5, PTCHD3, VWA3B, MXD4, SPON1, YTHDC1, JMJD1C, HERC1, EMSY, ARCN1,
ELP1, UCHL3, UBE2E2, BRD2, RFX2, SEC11A, ALG3, PROP1, TAB1, STARD7, PALM, KIDINS220, TNKS2, CHORDC1, FHIP2A, RFX6, DNAJC14, NFIB, SEPTIN2, KRT5, FBXW11, SSU72, UBQLNL, PORCN, PTPRJ,
NR3C2, CD8A, PCK1, CEMIP, KLHL9, PISD, EPN2, DSCAML1, HNRNPL, RBM22, RPL27A, AK5, TNC, NCOR1, ADAM15, POLR2A, SLC29A4, ZFP1, MORN2, FYB1, BPTF, AGBL1, TXNDC9, CDC42EP4, PPP1R16B,
TIMMDC1, CXXC1, FKBP15, GAREM1, RPS3, SLC39A11, STK11, FSIP1, MICAL2, STK32B, SERPINB8, PI16, PCDHGA5, ZMYM2, ZEB2, CWF19L2, MAPKBP1, TELO2, ZC3H4, OAZ1, TENT4B, COG4, XPA, VHL, ATG13,
SPATA25, ZCCHC7, GSE1, OR1D2, CAMTA2, SERPINF2, NOP53, PCDHB5, LMX1A, TNFAIP2, ZMAT2, CCDC51, LENG1, LRATD2, SDCCAG8, KRABD3, DHX35, ST7, PSMB2, C11orf68, LIN37, CNOT9, KLHL3, ELL, FAM133B,
TUBGCP2, NOTO, CGAS, RPS17, ZNF277, POLDIP3, FAM219B, GTF2F1, NME6, RPL26, MPRIP, EFHB, SIM2, PABIR1, ANKH, CALR, NUP85, YIPF1, PITPNM2, COXFA4L2, PAQR9, ZNF436, FOXN4, NUMA1, PIGB,
KATNAL1, WFDC5, SPX, GABRA5, DVL3, TCEANC2, EVC, PMPCA, RPTOR, RPS6KA2, BCL11B, ANKS6, SNTG1, DUSP7, SYT7, TMEM150A, TOE1, U2SURP, C11orf52, EGLN1, CROCC, NEIL1, ANKMY1, C14orf119, KAT6A,
SHLD2, PSRC1, SYNE4, SERTAD4, AP3B2, CIPC, FBXO34, AQP3, CDKL1, MTDH, RIT1, ACOT13, NSF, FER, TNFAIP6, CDK4, NSMCE3, CBFA2T2, ARHGEF17, PRR29, PTPN21, SMARCD2, C1orf210, FOXO1, PKD2,
TRIAP1, CCDC66, NOP2, GPC4, POU5F1, MAK16, TMTC2, CYP2C8, NR1I2, MLLT10, TNFRSF18, FOXJ2, MRPL30, SPSB1, NCBP2, CZIB, ANKRD42, CMTM2, SYCP2, DNAL4, CRX, NME7, PLA2G2F, TANC1, TFF1,
ZHX3, TERB2, GPR160, H4C16, PABPC1, YOD1, GNG2, ARHGEF25, LUC7L2, FABP1, BRIX1, TMEM116, MGAT4C, ADGB, ITCH, RRAS2, DOHH, ARFGAP2, CACFD1, CBX7, KEL, INTS12, RPS27A, MID1, LGALSL,
TCEANC, PTPRO, GARIN1B, LY6G5B, CRMP1, EIF3H, AMBRA1, KCNK10, MFSD2B, MARCHF9, RILP, CRKL, FUBP3, SSBP1, ZNF668, AMT, TMED9, EYA1, RNF220, ZCCHC18, NUP93, SND1, CBLB, ERMP1, RNF10,
MRTFA

Low expression (614):
TMC2, KRT7, ROPN1L, MCOLN3, STAC2, ETV6, TSHZ2, TAP2, SLC16A4, TENT5D, CCN2, TRAF3IP3, EPX, S1PR4, SNX5, NELFE, ANKRD29, VPS37A, SFRP1, PLBD1, CFAP263, RASSF7, SDF2, CRYBB1, MMRN2,
KCNK13, C14orf180, SLC68A1, GFUS, TMEM97, CTSK, IL20RB, ARHGAP26, CDC34, FBLN7, CD200R1, TAS2R46, SPOCK1, SLC33A1, CCDC70, MT-ND3, TMEM255B, SMC1B, GABRA6, EPS8L3, DNAJB12, BLM, GLP2R, NR1I3, TRIM60,
XIRP1, HDLBP, DQX1, PLLP, LY6G5C, HOXA3, MCRIP2, OTOL1, HIP1, TRPV1, SLC30A9, CLEC1B, RUSC2, DLX1, CAMKMT, PAPOLA, DSC3, SLA, SLC43A1, CANT1, IMPA2, ZNF438, GNG11, ZBED5, RIPPLY3,
SLC2A8, SACK1H, EMD, FUCA2, GEN1, LIAS, BCR, LGMN, IMPG2, TMEM240, GZMH, MOS, ATAD2B, BLTP3A, ACKR4, NTRK2, SHH, ZCCHC4, CPE, C1orf146, DNAJC21, MRPL4, PLET1, CLU, OTP,
BAG2, DTNBP1, EPB42, RUBCNL, AGTR1, CD274, TMEM219, EZR, MYH4, EAF1, SEPTIN14, RND3, ESS2, WASHC1, TXN, OMG, SPG11, TTLL1, LYPD4, PAICS, SMPD1, FBN2, DEPDC1B, TAF1D, MDC1,
PDSS2, UGP2, NSUN5, ALDH1L2, ARHGEF12, HESX1, ZFP42, ABCB4, RAB22A, FBXO36, NXPH4, GEM, MMP11, ELOC, CASKIN2, GHRHR, CATSPERG, CFAP298, APBB1, EMILIN2, APP, PID1, CCL22, ACYP1, SPIRE1,
FAM234A, RUNX1, SIX1, IL7, SPTLC3, IL17A, THTPA, FAM76B, TTLL12, HAO1, COX4I2, CCL28, MYO1F, SLC31A2, MYO1G, FBRS, EVA1A, KCNE2, CCN4, PAX8, ENPP2, MEIS2, FBXO2, COX6B1, SYPL1,
CFAP68, KARS1, DAD1, NTSR1, ETNK2, DSG1, ZNF654, NMUR2, CPAP, CST9L, UBIAD1, MS4A6A, SNRPD2, OPRD1, AKAP6, AGRP, NDUFA6, SELENOT, CYTH4, SBNO1, CCKBR, ZG16, STEAP1, TIMM22, WDFY4,
ADAM2, APLF, TAX1BP1, OCM, ERAP1, ALG14, DPH2, ADAMTS9, GMDS, STBD1, LRP2BP, CREB3L3, LYZL1, DOCK7, FGF8, ADAMTS2, NAPA, KGD4, CMTM4, CHGA, IFNAR1, GJA8, ACADL, URGCP, PRSS12,
FOXD4, CLIC5, WNT11, CBLC, KRT26, ARHGDIG, MAP3K11, FKBP6, BSG, CXCL16, CLCN6, MYDGF, SLC5A11, MYH11, GPR87, LMTK3, PGD, SPDL1, OR13A1, DLX2, CYP4F8, ETAA1, AHSG, HLCS, GHDC,
LINS1, LANCL1, TSC22D1, SELENOO, AP3S2, MUC6, MPPE1, CLDN9, XKR8, GSDMA, RNF130, GPANK1, VKORC1L1, AASDHPPT, SLC35B3, HSPA5, FOXB1, UBL5, GBP3, COL5A2, FSCN3, SLC35F1, ARMC12, VTA1, NHERF2,
PROCR, PLK4, LDB2, ADRM1, ACTA1, ADM, SRGAP2, IAPP, ESR1, VPS72, HAX1, CENPH, TERF1, DNASE2, SRXN1, SLC45A3, ERCC8, REX1BD, ZKSCAN8, KCNIP1, HOXC11, ATP6V1C1, AICDA, LSM4, ABCA6,
CDS1, RLN3, LRRC14, B4GALT6, GNRH1, PLPP7, DCDC2, ERAL1, TMEM50B, DBNL, COL6A1, FLI1, PSAP, ITPRIP, MICAL3, GMFB, RPAP1, HMOX1, RBM19, AMZ1, MYBBP1A, TUBA1B, COIL, F13A1, GAS1,
LILRB3, TSSK3, ARHGAP25, DSCAM, SCYL1, ACSL5, TRMT9B, CDK1, DNER, CCDC54, SLC16A6, CYSRT1, ANGPT1, AQP5, ADGRL2, DBT, ADAMTS14, NUDCD3, SLC30A4, PADI1, PCTP, GALNT11, CFAP20, LCK, PNPLA1,
SBSN, BRSK1, MPZL2, TSPAN9, UCN3, PDLIM1, PCSK9, MRGPRE, FADS3, NEK2, GADD45B, CNTFR, OSER1, C5orf52, CUL5, TAAR6, CFAP58, GTF2B, CCL19, ATP12A, THOC3, NEGR1, OR11L1, RAP2C, MUC5B,
LMX1B, VIL1, KIAA0513, GFI1B, PCSK1, TSACC, STOML2, EXOSC6, ADAMTS4, KCNV2, DAZ2, SPG7, OIP5, PAX9, GPR174, ATP6AP2, TCF25, FRRS1, CCDC39, LRRC26, OS9, CERCAM, DOK5, NLRP3, TMEM218,
COMTD1, F2, ACBD6, PTN, PSMD12, GRIN3B, F7, CDYL2, GNPDA2, HOXA5, ARHGEF16, ZNF639, DYNC1I1, IDH3G, GZMK, DNAJC8, PRKCSH, MRPS18A, MFSD6L, HSD17B2, RBBP8, GJD2, ACTC1, ZRANB3, RBM15B,
ART3, CDC37, PAX4, FBXL21P, AFP, EFCAB14, GPRIN2, NIBAN1, C3orf38, FBXO44, TMEM215, POLR2C, ITFG1, LOC101928991, PTTG1IP, PGBD1, DYNLT4, SYNC, MTRES1, PKIG, TRHR, SSTR5, SULT4A1, YAP1, CCN5,
HPGDS, KIF23, TNFRSF12A, BBC3, PLS1, RAB7A, VILL, IL1A, RPH3A, FRG1, GNA14, CRH, BMP2K, SERPINI1, REEP5, ANKRD11, DUSP10, ABCD4, SPACA4, EFCAB6, TRAPPC6B, HAPLN4, TGIF2LX, SLC14A2, TRPV2,
LACTB, ARMC2, FAM174C, NINJ1, TRAPPC4, BLOC1S1, PLB1, PARP3, PTGR2, CAVIN2, TGM4, LSM12, RASGRP4, MED23, SLC25A11, EMP3, BEGAIN, PHYH, LEPROT, ADAM11, RPS6KA1, STX1B, SUPT6H, RABAC1, TMEM120B,
GNAT1, GLMP, AADAC, EIF2A, EMC7, BIRC2, C16orf90, ACADS, CHCHD10, CDCP2, GPX5, TMBIM4, PLCE1, USP35, ANKRD60, EFHD2, ADAM21, LIPE, AMELY, INTS1, ZSWIM3, ARFIP1, TRPM2, ADAMTSL5, RNF115,
IDE, HES6, SINHCAF, ALKBH1, ATRAID, LMAN2, BCL2L10, AFF3, ACSM2A, ST3GAL3, F5, TREX2, MPZ, FKBP2, SCNM1, ARL2, TRIM56, STMN2, LMBR1L, ASCC3, PRDM9, ATP5F1A, FRMPD1, AKR1C3, CBR1,
TRAF5, MAMSTR, SGCD, NDUFB8, CCDC25, NTF4, CNTD1, HOXD8, KCNMB3, IKZF1, OR10C1, KIAA1328, SSR4, ETHE1, PSAPL1, EEFSEC, AIRE, POLD2, ASB9, DPH6, SPATA31F1, RABL2A, LDOC1, TFCP2, GOT1,
NAA16, CAPNS1, C12orf60, FER1L5, SCN4A, NME8, CD79B, TRPC7, PRPF8, NUDT16, POLR3C, BACC1, UTRN, TMT1A, VPREB3, MRPS12, GMNN, EXO5, TBX15, ATP5MF, HOXC4, ACTB, BAZ2B, HADHA, CLHC1,
ZNF750, CTSB, STXBP1, PRSS56, C12orf42, LRRC8A, INTS7, MSH2, MBNL2, RALGDS, CENPN, CYB5R1, GTF2H4, E2F1
